Organism: Rattus norvegicus
Source: DrugCentral

Targets (11):
- Adra1a (adrenoceptor alpha 1A): pKi 4.82; gpcr
- Adra1b (adrenoceptor alpha 1B): pKi 4.82; gpcr
- Adra1d (adrenoceptor alpha 1D): pKi 4.82; gpcr
- Drd1 (dopamine receptor D1): pIC50 6.68; gpcr
- Drd2 (dopamine receptor D2): pKi 8.16; gpcr
- Drd3 (dopamine receptor D3): pIC50 6.68; gpcr
- Drd4 (dopamine receptor D4): pIC50 6.68; gpcr
- Drd5 (dopamine receptor D5): pIC50 6.68; gpcr
- Htr2a (5-hydroxytryptamine receptor 2A): pKi 4.57; gpcr
- Htr2b (5-hydroxytryptamine receptor 2B): pKi 4.57; gpcr
- Htr2c (5-hydroxytryptamine receptor 2C): pKi 4.57; gpcr

Compound: levosulpiride
